# NADPH dehydrogenase (quinone) activity

Organism: Macaca mulatta
Source: Gene Ontology annotations
Aspect: molecular function
Evidence codes: IBA biological aspect of ancestor; IEA electronic annotation

Catalysis of the reaction: NADPH + H+ + a quinone = NADP+ + a quinol.

Genes annotated directly (3):
- RTN4IP1 (reticulon 4 interacting protein 1): enables, IBA; IEA
- CBR4 (carbonyl reductase 4): enables, IEA
- VAT1 (vesicle amine transport 1): enables, IEA

Identifier: GO:0008753
Parent terms: is a NAD(P)H dehydrogenase (quinone) activity; is a NADPH dehydrogenase activity
